GO term: UV protection
Species: Bos taurus
Database: Gene Ontology annotations
Description: Any process in which an organism or cell protects itself from ultraviolet radiation (UV), which may also result in resistance to repeated exposure to UV.
Identifier: GO:0009650
Synonyms: ultraviolet protection
Parent terms: is a response to UV
Aspect: biological process
Evidence codes: IEA electronic annotation

Genes annotated directly (3):
- ALDH3A1 (aldehyde dehydrogenase 3 family member A1): involved in, IEA
- GPX1 (glutathione peroxidase 1): involved in, IEA
- XPA (XPA, DNA damage recognition and repair factor): involved in, IEA
